Organism: Mus musculus
Source: Mouse Genome Informatics, Mammalian Phenotype annotations of single-gene genotypes

Genes whose perturbation gives this phenotype (6):
- Aldh1a2 (aldehyde dehydrogenase family 1, subfamily A2): Aldh1a2<tm1Ipc>/Aldh1a2<tm1Ipc> PMID:10192400
- Morc2a (microrchidia 2A): Morc2a<em1(IMPC)Wtsi>/Morc2a<em1(IMPC)Wtsi>
- Gata3 (GATA binding protein 3): Gata3<tm1.2Mbu>/Gata3<tm1.2Mbu> PMID:16319112
- Wnt9b (WNT family member 9B): Wnt9b<tm1.1Amc>/Wnt9b<tm1.1Amc> PMID:16054034
- Greb1l (growth regulation by estrogen in breast cancer-like): Greb1l<em1Cjea>/Greb1l<em1Cjea> PMID:29100091
- Ar (androgen receptor): Ar<tm1.1Verh>/Y PMID:14745012

Phenotype: absent Wolffian ducts
absence of the transient embryonic drainage tubes of the embryonic kidney (mesonephric tubules) that empty into the cloaca and later develop into the ductus deferens in the male
Identifier: MP:0009073
Synonyms: absent archinephric duct; absent ductus mesonephricus; absent Gartner's duct; absent Leydig's duct; absent mesonephric duct; absent nephric duct
Parent terms: is a abnormal Wolffian duct morphology
